# otic vesicle formation

Organism: Danio rerio
Source: ZFIN single-gene phenotypes, by affected structure or process
Aspect: biological process

The process resulting in the transition of the otic placode into the otic vesicle, a transient embryonic structure formed during development of the vertebrate inner ear.

Genes whose perturbation gives this phenotype (3):
- cep290 (centrosomal protein 290): (disrupted) WT + MO1-cep290 ZDB-PUB-060517-14; (disrupted) WT + MO2-cep290 ZDB-PUB-060517-14
- eya1 (EYA transcriptional coactivator and phosphatase 1): (process quality) eya1<tc257e/tc257e> ZDB-PUB-041202-4
- sparc (secreted protein, acidic, cysteine-rich (osteonectin)): (disrupted) AB + MO3-sparc ZDB-PUB-080429-7

Further genes annotated to more specific terms (2):
fgf8a, mib1

Identifier: GO:0030916
Synonyms: otocyst biosynthesis; otocyst formation
Parent terms: is a epithelial tube formation; part of otic vesicle morphogenesis
Child terms with annotated genes: otic placode formation (2)
